meiotic spindle assembly
Gallus gallus, Gene Ontology annotations

The aggregation, arrangement and bonding together of a set of components to form the spindle that contributes to the process of meiosis.

Identifier: GO:0090306
Synonyms: spindle assembly involved in meiosis
Parent terms: is a meiotic spindle organization; is a spindle assembly; part of meiotic chromosome segregation
Child terms with annotated genes: spindle assembly involved in female meiosis (5)
Aspect: biological process
Evidence codes: IEA electronic annotation

Genes annotated directly (2):
- WASHC5 (WASH complex subunit 5): involved in, IEA
- GOLGA2 (golgin A2): involved in, IEA

Further genes annotated to more specific terms (5):
DCAF13 DDB1 NDC80 PTEN SKA3
